Organism: Mus musculus
Source: MSigDB 2026.2.Mm, Mammalian Phenotype Ontology

Members (54):
- Gfra3 (glial cell line derived neurotrophic factor family receptor alpha 3)
- Smg9 (SMG9 nonsense mediated mRNA decay factor)
- Unk (unkempt family zinc finger)
- Cfap53 (cilia and flagella associated protein 53)
- Nrg1 (neuregulin 1)
- Ascl1 (achaete-scute family bHLH transcription factor 1)
- Pds5b (PDS5 cohesin associated factor B)
- Chtop (chromatin target of PRMT1)
- Psph (phosphoserine phosphatase)
- Kifbp (kinesin family binding protein)
- Sh3pxd2a (SH3 and PX domains 2A)
- Nsun2 (NOL1/NOP2/Sun domain family member 2)
- Sox11 (SRY (sex determining region Y)-box 11)
- Ssr2 (signal sequence receptor, beta)
- Elp1 (elongator complex protein 1)
- Ntf3 (neurotrophin 3)
- Ntrk1 (neurotrophic tyrosine kinase, receptor, type 1)
- Adcy9 (adenylate cyclase 9)
- Erbb2 (erb-b2 receptor tyrosine kinase 2)
- Slc20a2 (solute carrier family 20, member 2)
- Dusp1 (dual specificity phosphatase 1)
- Bax (BCL2-associated X protein)
- Egln3 (egl-9 family hypoxia-inducible factor 3)
- Sema3a (sema domain, immunoglobulin domain (Ig), short basic domain, secreted, (semaphorin) 3A)
- Rala (Ras like proto-oncogene A)
- Npat (nuclear protein in the AT region)
- Alk (anaplastic lymphoma kinase)
- Bcl2 (B cell leukemia/lymphoma 2)
- Maged1 (MAGE family member D1)
- Rpgrip1l (Rpgrip1-like)
- Brd2 (bromodomain containing 2)
- Ret (ret proto-oncogene)
- Polb (polymerase (DNA directed), beta)
- Myo9a (myosin IXa)
- Ngf (nerve growth factor)
- Erbb3 (erb-b2 receptor tyrosine kinase 3)
- Atp11a (ATPase, class VI, type 11A)
- Actn4 (actinin alpha 4)
- Coro1c (coronin, actin binding protein 1C)
- Gdnf (glial cell line derived neurotrophic factor)
- B9d2 (B9 protein domain 2)
- 4933434E20Rik
- Sox10 (SRY (sex determining region Y)-box 10)
- Phox2b (paired-like homeobox 2b)
- Creb1 (cAMP responsive element binding protein 1)
- H13 (histocompatibility 13)
- Artn (artemin)
- Hrk (harakiri, BCL2 interacting protein (contains only BH3 domain))
- Ffar3 (free fatty acid receptor 3)
- Phox2a (paired-like homeobox 2a)
- Morc2a (microrchidia 2A)
- Setd5 (SET domain containing 5)
- Dll3 (delta like canonical Notch ligand 3)
- Nf1 (neurofibromin 1)

Gene list: MP_ABNORMAL_SYMPATHETIC_GANGLION_MORPHOLOGY
any structural anomaly of the ganglia of the sympathetic nervous system including the paravertebral and the prevertebral ganglia, which include the sympathetic chain ganglia, the superior, middle, and inferior cervical ganglia, and the aorticorenal, celiac, and stellate ganglia
Exact source: MP:0001008
